Thumb Aplasia
Homo sapiens, Harmonizome dataset DisGeNET Gene-Disease Associations

Link: https://www.disgenet.org/browser/0/1/0/C3278811
Set type: disease
Association: gene-disease associations curated from genetic association studies
Measurement: genetic association by data aggregation from genome-wide association and other genetic association studies

Genes (22):
- ERCC4 (ERCC excision repair 4, endonuclease catalytic subunit)
- FANCA (FA complementation group A)
- FANCB (FA complementation group B)
- FANCC (FA complementation group C)
- FANCD2 (FA complementation group D2)
- FANCE (FA complementation group E)
- FANCI (FA complementation group I)
- FIG4 (FIG4 phosphoinositide 5-phosphatase)
- MSX2 (msh homeobox 2)
- RAD51C (RAD51 paralog C)
- RECQL4 (RecQ like helicase 4)
- RFWD3 (ring finger and WD repeat domain 3)
- RIPK4 (receptor interacting serine/threonine kinase 4)
- RPL26 (ribosomal protein L26)
- RPS19 (ribosomal protein S19)
- RSPO2 (R-spondin 2)
- SALL4 (spalt like transcription factor 4)
- SF3B4 (splicing factor 3b subunit 4)
- SON (SON DNA and RNA binding protein)
- TBX5 (T-box transcription factor 5)
- VAC14 (VAC14 component of PIKFYVE complex)
- ZBTB16 (zinc finger and BTB domain containing 16)
